Organism: Homo sapiens
Source: SynGO expert annotations, shown on human orthologs

Genes annotated directly (21):
- DNAJC5 (DnaJ heat shock protein family (Hsp40) member C5): (Intact tissue, Genetic transformation, Confocal, Whole-cell patch clamp, Optical physiology, Western blot) PMID 22500637
- SCRN1 (secernin 1): (Cultured neurons, RNAi / shRNA, Wide-field fluorescence) PMID 31441084
- PPP3R1 (protein phosphatase 3 regulatory subunit B, alpha): (Intact tissue, Genetic transformation, Field recordings) PMID 23825400
- PLD1 (phospholipase D1): (Intact tissue, Over-expression, Whole-cell patch clamp) PMID 11752468
- NRXN1 (neurexin 1): (Intact tissue, Genetic transformation, Electrophysiology) PMID 19822762
- BLOC1S6 (biogenesis of lysosomal organelles complex 1 subunit 6): (Intact tissue, Genetic transformation, Whole-cell patch clamp) PMID 28317021
- C9orf72 (C9orf72-SMCR8 complex subunit): (Intact tissue, none of the above, Electron Microscopy) PMID 35876881
- PLS3 (plastin 3): (Intact tissue, Genetic transformation, Electron Microscopy, Confocal, Electrophysiology) PMID 23263861
- BSN (bassoon presynaptic cytomatrix protein): (Intact tissue, Genetic transformation, Whole-cell patch clamp) PMID 21092860
- BLOC1S1 (biogenesis of lysosomal organelles complex 1 subunit 1): (Intact tissue, Genetic transformation, Whole-cell patch clamp) PMID 28317021
- RAB3B (RAB3B, member RAS oncogene family): (Intact tissue, Over-expression, Electron Microscopy, radioisotope assay evidence) PMID 20007772
- ARHGDIA (Rho GDP dissociation inhibitor alpha): (Intact tissue, Genetic transformation, Electron Microscopy, Whole-cell patch clamp) PMID 18829665
- LPAR1 (lysophosphatidic acid receptor 1): (Intact tissue, RNAi / shRNA, Antagonist / agonist, Confocal, Whole-cell patch clamp, Western blot) PMID 25996636
- PSEN1 (presenilin 1): (Cultured neurons, Genetic transformation, Whole-cell patch clamp) PMID 17088253
- PRKAR1B (protein kinase cAMP-dependent type I regulatory subunit beta): (Intact tissue, Genetic transformation, Field recordings) PMID 8548807
- CASP3 (caspase 3): (Intact tissue, Genetic transformation, Whole-cell patch clamp, Electrophysiology, Electron Microscopy) PMID 33303681
- SNAP29 (synaptosome associated protein 29): (Cultured neurons, RNAi / shRNA, Over-expression, Whole-cell patch clamp) PMID 15890653
- RAPGEF4 (Rap guanine nucleotide exchange factor 4): (Intact tissue, Genetic transformation, Whole-cell patch clamp) PMID 25904804
- CDK5R1 (cyclin dependent kinase 5 regulatory subunit 1): (Cultured neurons, RNAi / shRNA, Antibody, Confocal, Western blot) PMID 24254883
- SYN1 (synapsin I): (Cultured neurons, Genetic transformation, Wide-field fluorescence) PMID 8794863
- VPS18 (VPS18 core subunit of CORVET and HOPS complexes): (Intact tissue, Genetic transformation, Antibody, Electron Microscopy, Confocal, Whole-cell patch clamp) PMID 25422373

Synaptic term: regulation of synaptic vesicle cycle
Identifier: GO:0098693
Parent terms: under synaptic vesicle cycle
